Organism: Drosophila melanogaster
Source: Alliance of Genome Resources curated wild-type expression

Genes expressed here (1):
- ftz (fushi tarazu): (embryonic stage 12, immunohistochemistry) PMID:2892267; (embryonic stage 10, immunohistochemistry) PMID:2892267; 1 more

Structure: MP1b neuron
Medial-most of the two bilateral MP1 neurons found at the midline, anterior to the posterior commissure (Schmid et al., 1999).
Identifier: FBbt:00001601
Parent terms: is a larval MP1 neuron
